Organism: Homo sapiens
Source: Gene Ontology annotations
Aspect: molecular function
Evidence codes: IBA biological aspect of ancestor; IDA direct assay; IEA electronic annotation

Genes annotated directly (1):
- TACR2: enables, IDA PMID:35882833; IDA (has input GNAQ) PMID:35882833; IBA; IEA

GO term: substance K receptor activity
Combining with substance K, the peptide His-Lys-Thr-Asp-Ser-Phe-Val-Gly-Leu-Met, to initiate a change in cell activity.
Identifier: GO:0016497
Synonyms: neurokinin A receptor activity; neuromedin L receptor activity
Parent terms: is a tachykinin receptor activity
